immunodeficiency 61
Danio rerio, Alliance of Genome Resources disease annotations

A B cell deficiency characterized by onset in early childhood of recurrent infections due to an intrinsic defect in the ability of B cells to produce antibodies that has material basis in hemizygous mutation in the SH3KBP1 gene on chromosome Xp22.12.

Identifier: DOID:0111999
Synonyms: AGMX2; IMD61; SH3KBP1-RELATED CONDITION; XLA2; X-linked agammaglobulinemia type 2
Parent terms: is a autosomal recessive disease; is a X-linked agammaglobulinemia; is a B cell deficiency
Evidence codes: IEA electronic annotation

Associated genes (1):
- sh3kbp1 (SH3-domain kinase binding protein 1): implicated via orthology, IEA based on SH3KBP1 (Hsa)
